# Motor Cortex-cluster-VIP+ KLHDC8B+ Layer 1 GABAergic Neuron

Organism: Homo sapiens
Source: Enrichr library Azimuth 2023
Set type: marker genes of a cell type
Resource: https://azimuth.hubmapconsortium.org/

Genes (9):
ADAM12, CHRNA2, CNTN5, GPC6, KLHDC8B, NDNF, PROX1-AS1, ST6GALNAC5, TRPC7
